PTPA
Homo sapiens, miEAA, miRTarBase mature

microRNAs (92):
hsa-miR-6813-5p, hsa-miR-5010-5p, hsa-miR-6732-5p, hsa-miR-4741, hsa-miR-762, hsa-miR-4306, hsa-miR-5591-5p, hsa-miR-6873-5p, hsa-miR-4492, hsa-miR-939-5p, hsa-miR-6864-5p, hsa-miR-3190-5p, hsa-miR-1275, hsa-miR-6883-5p, hsa-miR-4723-5p, hsa-miR-4278, hsa-miR-4494, hsa-miR-4434, hsa-miR-3175, hsa-miR-4476, hsa-miR-625-5p, hsa-miR-548ap-3p, hsa-miR-185-5p, hsa-miR-5703, hsa-miR-6085,
hsa-miR-4756-5p, hsa-miR-4644, hsa-miR-4675, hsa-miR-920, hsa-miR-4804-5p, hsa-miR-6827-5p, hsa-miR-1321, hsa-miR-548t-3p, hsa-miR-3677-5p, hsa-miR-4768-3p, hsa-miR-4716-3p, hsa-miR-6090, hsa-miR-185-3p, hsa-miR-5001-5p, hsa-miR-3654, hsa-miR-3922-3p, hsa-miR-3202, hsa-miR-6127, hsa-miR-3192-5p, hsa-miR-505-5p, hsa-miR-1231, hsa-miR-3120-5p, hsa-miR-548aa, hsa-miR-4516, hsa-miR-6130,
hsa-miR-6129, hsa-miR-6763-5p, hsa-miR-4463, hsa-miR-5197-3p, hsa-miR-3176, hsa-miR-4498, hsa-miR-626, hsa-miR-1253, hsa-miR-149-3p, hsa-miR-3179, hsa-miR-4510, hsa-miR-6133, hsa-miR-4505, hsa-miR-1911-3p, hsa-miR-6785-5p, hsa-miR-6878-5p, hsa-miR-183-5p, hsa-miR-6876-5p, hsa-miR-7111-5p, hsa-miR-6825-5p, hsa-miR-5787, hsa-miR-4665-5p, hsa-miR-4300, hsa-miR-6870-5p, hsa-miR-4446-3p,
hsa-miR-1343-5p, hsa-miR-30a-5p, hsa-miR-3150a-3p, hsa-miR-4525, hsa-miR-7515, hsa-miR-4728-5p, hsa-miR-184, hsa-miR-6794-5p, hsa-miR-4693-3p, hsa-miR-4739, hsa-miR-6876-3p, hsa-miR-6805-5p, hsa-miR-326, hsa-miR-6726-5p, hsa-miR-6760-5p, hsa-miR-5698, hsa-miR-1236-5p
